Organism: Homo sapiens
Source: Enrichr library GWAS Catalog 2025
Set type: genes mapped to variants associated with a trait
Resource: https://www.ebi.ac.uk/gwas

Genes (22):
ABCC2, BPI, CACNA2D3, CCSER2, COL13A1, GPR158, JAM2, MRPL39, NALF1, NME5, PAPOLA, PRDM1, PREP, RASGRP1, RHEB, STIM2, TMEM258, TNP1, VRK1, WNT5A, WNT8A, ZNF827

Gene list: CARBOPLATIN DISPOSITION IN EPTHELIAL OVARIAN CANCER
